# lung transplant complications

Organism: Homo sapiens
Source: Harmonizome dataset GAD Gene-Disease Associations
Set type: disease
Association: gene-disease associations curated from genetic association studies
Measurement: genetic association by data aggregation from genome-wide association and other genetic association studies

disease cluster belonging to disease group other (Genetic Association Database)

Genes (7):
IL6, ABCB1, IFNG, TGFB1, IL10, CYP3A5, TNF
